Organism: Schizosaccharomyces pombe
Source: Gene Ontology annotations
Aspect: molecular function
Evidence codes: IEA electronic annotation; NAS non-traceable author statement

Genes annotated directly (2):
- fma2 (methionine aminopeptidase Fma2): enables, NAS (part of protein processing); IEA
- fma1 (methionine aminopeptidase Fma1): enables, NAS (part of protein processing); IEA

GO term: initiator methionyl aminopeptidase activity
Catalysis of the release of N-terminal initiator methionine from peptides.
Identifier: GO:0004239
Parent terms: is a aminopeptidase activity
